Organism: Homo sapiens
Source: Gene Ontology annotations
Aspect: biological process
Evidence codes: IBA biological aspect of ancestor; IDA direct assay; IEA electronic annotation; IMP mutant phenotype; ISS sequence or structural similarity; NAS non-traceable author statement; TAS traceable author statement

Genes annotated directly (20):
- HLA-E (major histocompatibility complex, class I, E): involved in, IDA PMID:25631937
- IL4 (interleukin 4): involved in, IDA PMID:19346497
- IRF4 (interferon regulatory factor 4): involved in, IDA PMID:12374808
- SPHK2 (sphingosine kinase 2): involved in, ISS; IEA
- PRKCZ (protein kinase C zeta): involved in, ISS; IEA
- TRAF3IP2 (TRAF3 interacting protein 2): involved in, NAS PMID:30770417
- IL1RAP (interleukin 1 receptor accessory protein): involved in, IEA
- IL19 (interleukin 19): involved in, NAS PMID:16365913
- TNFSF4 (TNF superfamily member 4): involved in, ISS
- IL17RA (interleukin 17 receptor A): involved in, NAS PMID:30770417
- IL18 (interleukin 18): involved in, TAS PMID:10227975
- LGALS9 (galectin 9): involved in, IDA (occurs in peripheral blood mononuclear cell) PMID:20209097
- IL17B (interleukin 17B): involved in, NAS PMID:30770417
- IL20RA (interleukin 20 receptor subunit alpha): involved in, NAS PMID:16365913
- GATA3 (GATA binding protein 3): involved in, IMP PMID:20368097; IDA PMID:20554961
- IL33 (interleukin 33): involved in, IEA
- TSLP (thymic stromal lymphopoietin): involved in, IMP PMID:17242164; IBA
- IL20RB (interleukin 20 receptor subunit beta): involved in, NAS PMID:16365913
- IL17RB (interleukin 17 receptor B): involved in, NAS PMID:30770417
- RARA (retinoic acid receptor alpha): involved in, IDA PMID:18416830

Complexes and other annotated entities (2):
- Interleukin-17B receptor-ligand complex: involved in, NAS PMID:30770417
- Interleukin-19 receptor-ligand complex: involved in, NAS PMID:16365913

GO term: positive regulation of interleukin-13 production
Any process that activates or increases the frequency, rate, or extent of interleukin-13 production.
Identifier: GO:0032736
Synonyms: positive regulation of IL-13 production; up regulation of interleukin-13 production; up-regulation of interleukin-13 production; upregulation of interleukin-13 production
Parent terms: is a positive regulation of cytokine production; is a regulation of interleukin-13 production
Regulates: positively regulates interleukin-13 production
